Organism: Homo sapiens
Source: Harmonizome dataset HMDB Metabolites of Enzymes
Set type: metabolite
Association: protein-metabolite associations by manual literature curation
Measurement: association by literature curation

Genes (34):
APOA1, APOA4, APOA5, APOB, APOC3, APOE, CD36, CEL, CES1, CETP, CPT1A, CPT1B, CPT2, DGAT1, DGAT2, LIPA, LIPC, LIPE, LIPF, LIPG, LPL, MGLL, MOGAT1, MOGAT2, MOGAT3,
MTTP, P4HB, PLB1, PNLIP, PNLIPRP1, PNLIPRP2, PNPLA3, PNPLA4, SLC27A1

Gene set: TG(24:0/20:4(8Z,11Z,14Z,17Z)/20:3(5Z,8Z,11Z))
Link: http://www.hmdb.ca/metabolites/HMDB47611
